microRNA set: folate reductase activity (GO:0033560)
Species: Homo sapiens
Database: miEAA, GO Annotations indirect mature

microRNAs (10):
hsa-miR-1237-3p, hsa-miR-629-5p, hsa-miR-1248, hsa-miR-4490, hsa-miR-215-5p, hsa-miR-4777-3p, hsa-miR-6868-3p, hsa-miR-192-5p, hsa-miR-6839-3p, hsa-miR-4774-5p
